Organism: Gallus gallus
Source: miEAA, miRBase Seed family mature

microRNAs (1):
- gga-miR-4732-5p

microRNA set: GGAGGAG
